PMC3102637-1471-2105-12-99-S2.XLSX-11 Sigpathways In AA P 0 001-Unnamed 70 TEAD1
Homo sapiens, Enrichr library Rummagene transcription factors

Study: PMC3102637
Set type: gene sets mined from supplementary tables of open-access papers
Resource: https://rummagene.com/

Genes (10):
- CAMK2A (calcium/calmodulin dependent protein kinase II alpha)
- PRKCB (protein kinase C beta)
- LHCGR (luteinizing hormone/choriogonadotropin receptor)
- ACTN4 (actinin alpha 4)
- PLA2G10 (phospholipase A2 group X)
- F2 (coagulation factor II, thrombin)
- NFATC1 (nuclear factor of activated T cells 1)
- PLCB3 (phospholipase C beta 3)
- ITGA1 (integrin subunit alpha 1)
- CALML3 (calmodulin like 3)
